GSK1379899A
Homo sapiens, Probes & Drugs

Targets (18):
- AAK1 (AP2 associated kinase 1): inhibitor; biochemical pActivity 5.72
- AKT2 (AKT serine/threonine kinase 2): inhibitor; biochemical pActivity 5.66
- CSNK1A1 (casein kinase 1 alpha 1): inhibitor; biochemical pActivity 5.63
- ERCC2 (ERCC excision repair 2, TFIIH core complex helicase subunit): inhibitor; biochemical pActivity 5.89
- FER (FER tyrosine kinase): inhibitor; biochemical pActivity 6.09
- GAK (cyclin G associated kinase): inhibitor; biochemical pActivity 5.91
- GSK3A (glycogen synthase kinase 3 alpha): inhibitor; biochemical pActivity 6.99
- GSK3B (glycogen synthase kinase 3 beta): inhibitor; biochemical pActivity 5.9
- HCK (HCK proto-oncogene, Src family tyrosine kinase): inhibitor; biochemical pActivity 5.82
- IARS1 (isoleucyl-tRNA synthetase 1): inhibitor; biochemical pActivity 5.72
- PIK3CA (phosphatidylinositol-4,5-bisphosphate 3-kinase catalytic subunit alpha): inhibitor; biochemical pActivity 6.6
- PIK3CD (phosphatidylinositol-4,5-bisphosphate 3-kinase catalytic subunit delta): inhibitor; biochemical pActivity 6.76
- PRKAG1 (protein kinase AMP-activated non-catalytic subunit gamma 1): inhibitor; biochemical pActivity 5.97
- PRKD2 (protein kinase D2): inhibitor; biochemical pActivity 5.96
- PTK2B (protein tyrosine kinase 2 beta): inhibitor; biochemical pActivity 6.06
- RAB14 (RAB14, member RAS oncogene family): inhibitor; biochemical pActivity 5.64
- RPS6KA6 (ribosomal protein S6 kinase A6): inhibitor; biochemical pActivity 6.03
- SRC (SRC proto-oncogene, non-receptor tyrosine kinase): inhibitor; biochemical pActivity 5.94
